Organism: Homo sapiens
Source: Probes & Drugs

Targets (5):
- F10 (coagulation factor X): covalent
- PLG (plasminogen): biochemical pActivity 4.8
- PLAT (plasminogen activator, tissue type): biochemical pActivity 4.24
- PLAU (plasminogen activator, urokinase): covalent; biochemical pActivity 8.1
- F2 (coagulation factor II, thrombin): biochemical pActivity 5.42

Compound: PD134845
